Organism: Homo sapiens
Source: Enrichr library Virus-Host PPI P-HIPSTer 2020
Set type: human proteins that interact, or are predicted to interact, with a virus or viral protein
Resource: http://phipster.org/

Genes (63):
ADRB2, ARHGEF11, ARRB2, ATM, B2M, BAG3, BRCA1, CALR, CBX2, CD4, CD8A, CDK16, DAAM1, DAXX, DIAPH1, DIDO1, DTX3, EGFR, ELAVL1, ENAH, EP300, EPHB6, ESR1, EVL, EZR,
FASLG, FMNL1, FN1, GRB2, GSK3B, HDAC9, IKZF4, ITGA4, JAK2, KLF9, LILRB1, LYST, MAP4K1, MAPT, MEX3C, MSN, PCNA, PDE4D, PFAS, PSMD4, SIRT1, SMARCA2, SMARCA4, SQSTM1, SRC,
SRPK2, STAT1, STAT3, SYNJ1, TBP, TRIM21, TRIM28, VARS1, VCAM1, VCP, VCPIP1, WASF1, YLPM1

Gene set: Variola virus semaphorin-like protein (gene: A44R)
